# Hepatic stellate cell, Liver

Organism: Homo sapiens
Source: CellMarker 2.0
Tissue: Liver
Condition: normal

Marker genes (12):
- HLX (H2.0 like homeobox): experiment (PMID 34861166)
- COL1A1 (collagen type I alpha 1 chain): experiment (PMID 33550587)
- PDGFRB (platelet derived growth factor receptor beta): experiment (PMID 34861166)
- ADAMTS1 (ADAM metallopeptidase with thrombospondin type 1 motif 1): experiment (PMID 33550587)
- COLEC10 (collectin subfamily member 10): experiment (PMID 33550587)
- ACTA2 (actin alpha 2, smooth muscle): experiment (PMID 33550587)
- LHX2 (LIM homeobox 2): experiment (PMID 34861166)
- ADAMTSL2 (ADAMTS like 2): experiment (PMID 33550587)
- FOXF1 (forkhead box F1): experiment (PMID 34861166)
- MYO18A (myosin XVIIIA): experiment (PMID 33550587)
- PDGFRA (platelet derived growth factor receptor alpha): experiment (PMID 34861166)
- EPAS1 (endothelial PAS domain protein 1): experiment (PMID 33550587)

Cell Ontology: CL:0000632
Papers: Heterogeneity of HSCs in a Mouse Model of NASH. Hepatology (Baltimore, Md.) 2021 (PMID 33550587) | Development of human iPSC-derived quiescent hepatic stellate cell-like cells for drug discovery and in vitro disease modeling. Stem cell reports 2021 (PMID 34861166)
